Organism: Homo sapiens
Source: Enrichr library BioPlex 2017
Set type: proteins that physically interact with the named protein or belong to its complex
Resource: http://bioplex.hms.harvard.edu/

Genes (11):
AIFM1, CLEC2D, DKKL1, DLC1, FAM91A1, FAS, FGF8, GLMP, GPRC5C, SLC18A1, WDR11

Set: C17orf75
